Organism: Sus scrofa
Source: Gene Ontology annotations
Aspect: biological process
Evidence codes: IBA biological aspect of ancestor; IEA electronic annotation; ISS sequence or structural similarity

Genes annotated directly (3):
- BCAT2 (branched chain amino acid transaminase 2): acts upstream of negative effect, ISS
- ADIG (adipogenin): involved in, ISS; IBA
- PPARG (peroxisome proliferator activated receptor gamma): involved in, ISS

Genes annotated directly: involved in, IEA (5):
ZNF423, YTHDC1, PTGS2, SLC39A13, ZNF516

GO term: brown fat cell differentiation
The process in which a relatively unspecialized cell acquires specialized features of a brown adipocyte, an animal connective tissue cell involved in adaptive thermogenesis. Brown adipocytes contain multiple small droplets of triglycerides and a high number of mitochondria.
Identifier: GO:0050873
Synonyms: brown adipocyte cell differentiation; brown adipocyte differentiation
Parent terms: is a fat cell differentiation
